IL20RB (Homo sapiens): relations recorded in MSigDB transcription factor motif sets

IL20RB has its expression controlled by CEBPA; NR1H4; SP1.